Transcription factor: SOX10 (SRY-box transcription factor 10)
Species: Homo sapiens
Database: UniBind robust binding sites
Method: ChIP-seq peaks with a well-placed motif match, within 1000 bases of a transcription start site; from most of the collection's experiments

Genes with a site, most supported first (181):
USP48, ENSG00000289576, RNA5SP48, AL603840.1, NFIA-AS2, MIR3116-1, MIR3116-2, PDE4B, AL391497.1, SLC16A4, CHIAP1, AL136376.1, ENSG00000244619, BCAN-AS2, CRPP1, FCRLA, RNU7-13P, B3GALT2, LINC00862, LOC105371689, AL590138.1, AL034351.3, USP6NL, ANK3, ENSG00000234102,
MIR6124, SOX6, Y_RNA, TMEM258, FEN1, MIR611, RN7SL309P, ENSG00000256347, ENSG00000256148, ENSG00000245552, MMP8, TMPRSS5, ENSG00000285735, RPS4XP14, RNU6-491P, RNU6-251P, SOX5, ERBB3, LOC101059974, LINC01619, GAS2L3, PPP1CC, RUBCNL, ENSG00000176124, ENSG00000224933,
DCT, AL138689.2, ATL1, RHOJ, DGLUCY, FMN1, CAPN3, ENSG00000259545, AC022306.2, AC019254.2, ZC3H7A, LOC100128079, AC026470.2, CNEP1R1, AC079414.3, GAS7, H1-9P, RNF43, ENSG00000227036, AC015802.1, LOC122455342, LINC03048, ENSG00000262001, OSBPL1A, RNU6-219P,
OR7C1, OR7A5, NWD1, MIA, GACAT3, SMC6, ALK, ENSG00000279544, ENSG00000226972, SPTBN1, ENSG00000233891, MIR4780, AC009495.1, CFLAR-AS1, AL117335.1, TMX4, ENSG00000229766, AL050403.2, BTBD3, SLCO4A1-AS1, AP001596.1, SNORA80A, RCAN1, LOC105369308, PDXP,
GRAP2, PACSIN2, CCDC13-AS1, MITF, SAMMSON, FOXP1, CD96, SLC9C1, LOC105374042, LSAMP, LOC105374058, CP, MBNL1, LINC03109, PLCH1, AC084211.1, ENSG00000243584, ABCC5-AS1, ADD1, AC099550.1, ENSG00000287389, LIMCH1, AC108050.1, SORBS2, ENSG00000250529,
AC113370.1, RNU6-1079P, ENSG00000248461, LINC03122, ENSG00000250156, AC010406.1, LINC02215, KU-MEL-3, AL137220.1, ENSG00000183674, ENSG00000229401, NEDD9, GFOD1, H3C6, PI16, OARD1, COL9A1, FAM135A, RNY3P11, TRAF3IP2, LAMA4, LINC03002, ENSG00000220412, AL023584.2, AKAP12,
PACRG-AS3, LOC105375168, LOC100506236, MTURN, LOC730338, ENSG00000242154, IMMP2L, AC002529.1, LOC124900243, TMEM139, AC022784.6, ENSG00000248538, FAM167A-AS1, BIN3, ENSG00000288041, AC087664.1, ENSG00000253879, ENSG00000251396, AC004083.1, FSBP, AC108136.1, ENSG00000253438, OC90, KANK1, AL451127.2,
ENSG00000224887, EEIG1, GEMIN8, SH3KBP1, ENSG00000224589, GJB1
